Transitional B cell:Blood
Homo sapiens, Enrichr library CellMarker Augmented 2021

Set type: marker genes of a cell type
Resource: http://biocc.hrbmu.edu.cn/CellMarker/

Genes (100):
ADAM28, ALOX5, BLNK, CCDC88C, CD24, CD38, CD74, CD86, CEACAM1, CEACAM6, CTSS, CYBB, DAPP1, DENND1C, DTHD1, HCK, HLA-DOA, HLA-DRA, HSH2D, IDO1, IGHA1, IGHA2, IGHD, IGHG1, IGHG2,
IGHG3, IGHM, IGHV1-18, IGHV1-2, IGHV1-69-2, IGHV2-5, IGHV2-70, IGHV3-11, IGHV3-15, IGHV3-21, IGHV3-23, IGHV3-30, IGHV3-33, IGHV3-48, IGHV3-7, IGHV3-74, IGHV4-59, IGHV5-51, IGKC, IGKV1-16, IGKV1-5, IGKV1D-39, IGKV2-24, IGKV2-30, IGKV3-11,
IGKV3-15, IGKV3-20, IGKV4-1, IGLC1, IGLC2, IGLC3, IGLL5, IGLV1-40, IGLV1-44, IGLV1-47, IGLV2-11, IGLV2-14, IGLV2-23, IGLV2-8, IGLV3-1, IGLV3-19, IGLV3-21, IGLV3-25, IGLV4-69, IGLV6-57, IGLV8-61, ILDR1, JCHAIN, LCN2, LRG1,
LY75, LYZ, MACC1, MPEG1, MS4A1, MZB1, NSUN7, PIGR, POU2AF1, PTAFR, PTPN6, RBM47, S100A9, SIDT1, SLC15A2, SLC37A1, SLFN13, SORL1, ST14, STAP1, SYK, TC2N, TNFSF10, TTC22, VAV3
